Structure: stomach fundus submucosa
Species: Mus musculus
Database: Alliance of Genome Resources curated wild-type expression
Identifier: EMAPA:27153
Parent terms: part of stomach fundus
Aspect: anatomical structure

Genes expressed here (1):
- Spx (spexin hormone): (TS26, RNA in situ) PMID:17284679
